GO term: cellular response to leukemia inhibitory factor
Species: Mus musculus
Database: Gene Ontology annotations
Description: Any process that results in a change in state or activity of a cell (in terms of movement, secretion, enzyme production, gene expression, etc.) as a result of a leukemia inhibitory factor stimulus.
Identifier: GO:1990830
Synonyms: cellular response to CDF; cellular response to cholinergic differentiation factor
Parent terms: is a cellular response to cytokine stimulus; is a response to leukemia inhibitory factor
Aspect: biological process
Evidence codes: IDA direct assay; IEA electronic annotation; IEP expression pattern

Genes annotated directly (296):
- Abcd4: acts upstream of or within, IEP PMID:20439489
- Abcg4: acts upstream of or within, IEP PMID:20439489
- Adam23: acts upstream of or within, IEP PMID:20439489
- Arid5b: acts upstream of or within, IEP PMID:20439489
- B3gnt2: acts upstream of or within, IEP PMID:20439489
- Bcat2: acts upstream of or within, IEP PMID:20439489
- Bclaf1: acts upstream of or within, IEP PMID:20439489
- Bspry: acts upstream of or within, IEP PMID:20439489
- Cacnb4: acts upstream of or within, IEP PMID:20439489
- Cacybp: acts upstream of or within, IEP PMID:20439489
- Calm4: acts upstream of or within, IEP PMID:20439489
- Chchd4: acts upstream of or within, IEP PMID:20439489
- Creb1: acts upstream of or within, IEP PMID:20439489
- Ctbp2: acts upstream of or within, IEP PMID:20439489
- Cth: acts upstream of or within, IEP PMID:20439489
- Dtx1: acts upstream of or within, IEP PMID:20439489
- Eed: acts upstream of or within, IEP PMID:20439489
- Eef1e1: acts upstream of or within, IEP PMID:20439489
- Efhc2: acts upstream of or within, IEP PMID:20439489
- Egln3 (egl-9 family hypoxia-inducible factor 3): acts upstream of or within, IEP PMID:20439489
- Eif4a2 (eukaryotic translation initiation factor 4A2): acts upstream of or within, IEP PMID:20439489
- Elavl2: acts upstream of or within, IEP PMID:20439489
- Enah: acts upstream of or within, IEP PMID:20439489
- Eps8: acts upstream of or within, IEP PMID:20439489
- Fgf4: acts upstream of or within, IEP PMID:20439489
- Foxd3: acts upstream of or within, IEP PMID:20439489
- Fzd4: acts upstream of or within, IEP PMID:20439489
- Gclm: acts upstream of or within, IEP PMID:20439489
- Gfpt2: acts upstream of or within, IEP PMID:20439489
- Gldc: acts upstream of or within, IEP PMID:20439489
- Gnpnat1: acts upstream of or within, IEP PMID:20439489
- Gstt2: acts upstream of or within, IEP PMID:20439489
- Gtf2h1: acts upstream of or within, IEP PMID:20439489
- Hells: acts upstream of or within, IEP PMID:20439489
- Hk2: acts upstream of or within, IEP PMID:20439489
- Hnrnpu: involved in, IDA PMID:21235343
- Icam1: acts upstream of or within, IEP PMID:20439489
- Ildr1: acts upstream of or within, IEP PMID:20439489
- Ina (internexin neuronal intermediate filament protein, alpha): acts upstream of or within, IEP PMID:20439489
- Jarid2: acts upstream of or within, IEP PMID:20439489
- Kat6b: acts upstream of or within, IEP PMID:20439489
- Kdm3a (lysine (K)-specific demethylase 3A): acts upstream of or within, IEP PMID:20439489
- Kdm5b: acts upstream of or within, IEP PMID:20439489
- Klf4: acts upstream of or within, IEP PMID:20439489
- Klf5: acts upstream of or within, IEP PMID:20439489
- Laptm5: acts upstream of or within, IEP PMID:20439489
- Lrat: acts upstream of or within, IEP PMID:20439489
- Lrba: acts upstream of or within, IEP PMID:20439489
- Lrrc2: acts upstream of or within, IEP PMID:20439489
- Mat2a: acts upstream of or within, IEP PMID:20439489
- Mcf2 (mcf.2 transforming sequence): acts upstream of or within, IEP PMID:20439489
- Mga: acts upstream of or within, IEP PMID:20439489
- Mir100: acts upstream of or within, IEP PMID:20439489
- Mir103-1: acts upstream of or within, IEP PMID:20439489
- Mir103-2: acts upstream of or within, IEP PMID:20439489
- Mir106a: acts upstream of or within, IEP PMID:20439489
- Mir125a: acts upstream of or within, IEP PMID:19621438
- Mir125b-1: acts upstream of or within, IEP PMID:20439489
- Mir125b-2: acts upstream of or within, IEP PMID:20439489
- Mir127: acts upstream of or within, IEP PMID:20439489
- Mir130b: acts upstream of or within, IEP PMID:20439489
- Mir133a-1: acts upstream of or within, IEP PMID:20439489
- Mir133a-2: acts upstream of or within, IEP PMID:20439489
- Mir135a-1: acts upstream of or within, IEP PMID:20439489
- Mir135a-2: acts upstream of or within, IEP PMID:20439489
- Mir137: acts upstream of or within, IEP PMID:20439489
- Mir142: acts upstream of or within, IEP PMID:20439489
- Mir145a: acts upstream of or within, IEP PMID:20439489
- Mir146: acts upstream of or within, IEP PMID:20439489
- Mir149: acts upstream of or within, IEP PMID:20439489
- Mir150 (microRNA 150): acts upstream of or within, IEP PMID:20439489
- Mir152: acts upstream of or within, IEP PMID:20439489
- Mir16-1: acts upstream of or within, IEP PMID:20439489
- Mir16-2: acts upstream of or within, IEP PMID:20439489
- Mir18: acts upstream of or within, IEP PMID:20439489
- Mir181a-1: acts upstream of or within, IEP PMID:20439489
- Mir181a-2: acts upstream of or within, IEP PMID:20439489
- Mir181c: acts upstream of or within, IEP PMID:20439489
- Mir182: acts upstream of or within, IEP PMID:20439489
- Mir183: acts upstream of or within, IEP PMID:20439489
- Mir185: acts upstream of or within, IEP PMID:20439489
- Mir18b: acts upstream of or within, IEP PMID:20439489
- Mir190a: acts upstream of or within, IEP PMID:20439489
- Mir190b: acts upstream of or within, IEP PMID:20439489
- Mir191: acts upstream of or within, IEP PMID:20439489
- Mir193b: acts upstream of or within, IEP PMID:20439489
- Mir196a-1: acts upstream of or within, IEP PMID:20439489
- Mir196a-2 (microRNA 196a-2): acts upstream of or within, IEP PMID:20439489
- Mir199a-1 (microRNA 199a-1): acts upstream of or within, IEP PMID:20439489
- Mir199a-2 (microRNA 199a-2): acts upstream of or within, IEP PMID:20439489
- Mir19b-1: acts upstream of or within, IEP PMID:20439489
- Mir19b-2 (microRNA 19b-2): acts upstream of or within, IEP PMID:20439489
- Mir1a-1: acts upstream of or within, IEP PMID:20439489
- Mir200a: acts upstream of or within, IEP PMID:20439489
- Mir200b (microRNA 200b): acts upstream of or within, IEP PMID:20439489
- Mir200c: acts upstream of or within, IEP PMID:20439489
- Mir204: acts upstream of or within, IEP PMID:20439489
- Mir205: acts upstream of or within, IEP PMID:20439489
- Mir206: acts upstream of or within, IEP PMID:20439489
- Mir20b: acts upstream of or within, IEP PMID:20439489
- Mir210: acts upstream of or within, IEP PMID:20439489
- Mir211: acts upstream of or within, IEP PMID:20439489
- Mir216a: acts upstream of or within, IEP PMID:20439489
- Mir216b: acts upstream of or within, IEP PMID:20439489
- Mir217: acts upstream of or within, IEP PMID:20439489
- Mir219a-1: acts upstream of or within, IEP PMID:20439489
- Mir219a-2 (microRNA 219a-2): acts upstream of or within, IEP PMID:20439489
- Mir21a: acts upstream of or within, IEP PMID:20439489
- Mir223: acts upstream of or within, IEP PMID:20439489
- Mir224 (microRNA 224): acts upstream of or within, IEP PMID:20439489 | involved in, IEA
- Mir24-2: acts upstream of or within, IEP PMID:20439489
- Mir27a: acts upstream of or within, IEP PMID:20439489
- Mir27b: acts upstream of or within, IEP PMID:20439489
- Mir28a: acts upstream of or within, IEP PMID:20439489
- Mir290a: acts upstream of or within, IEP PMID:20439489
- Mir291a: acts upstream of or within, IEP PMID:20439489
- Mir291b: acts upstream of or within, IEP PMID:20439489
- Mir292: acts upstream of or within, IEP PMID:20439489
- Mir293: acts upstream of or within, IEP PMID:20439489
- Mir294: acts upstream of or within, IEP PMID:20439489
- Mir295 (microRNA 295): acts upstream of or within, IEP PMID:20439489
- Mir296: acts upstream of or within, IEP PMID:20439489
- Mir297c: acts upstream of or within, IEP PMID:20439489
- Mir298: acts upstream of or within, IEP PMID:20439489
- Mir29a: acts upstream of or within, IEP PMID:20439489
- Mir29b-1: acts upstream of or within, IEP PMID:20439489
- Mir29b-2 (microRNA 29b-2): acts upstream of or within, IEP PMID:20439489
- Mir29c: acts upstream of or within, IEP PMID:20439489
- Mir300: acts upstream of or within, IEP PMID:20439489
- Mir301: acts upstream of or within, IEP PMID:20439489
- Mir301b: acts upstream of or within, IEP PMID:20439489
- Mir302a: acts upstream of or within, IEP PMID:20439489
- Mir302b: acts upstream of or within, IEP PMID:20439489
- Mir302c: acts upstream of or within, IEP PMID:20439489
- Mir302d: acts upstream of or within, IEP PMID:20439489
- Mir322: acts upstream of or within, IEP PMID:20439489
- Mir323: acts upstream of or within, IEP PMID:20439489
- Mir324: acts upstream of or within, IEP PMID:20439489 | involved in, IEA
- Mir325: acts upstream of or within, IEP PMID:20439489
- Mir331: acts upstream of or within, IEP PMID:20439489
- Mir335 (microRNA 335): acts upstream of or within, IEP PMID:20439489
- Mir339: acts upstream of or within, IEP PMID:20439489
- Mir340: acts upstream of or within, IEP PMID:20439489
- Mir342: acts upstream of or within, IEP PMID:20439489 | involved in, IEA
- Mir344 (microRNA 344): acts upstream of or within, IEP PMID:20439489
- Mir344-2: acts upstream of or within, IEP PMID:20439489
- Mir345: acts upstream of or within, IEP PMID:20439489
- Mir34a (microRNA 34a): acts upstream of or within, IEP PMID:20439489
- Mir34b (microRNA 34b): acts upstream of or within, IEP PMID:20439489
- Mir34c: acts upstream of or within, IEP PMID:20439489
- Mir351: acts upstream of or within, IEP PMID:20439489
- Mir362: acts upstream of or within, IEP PMID:20439489
- Mir363: acts upstream of or within, IEP PMID:20439489
- Mir365-1: acts upstream of or within, IEP PMID:20439489
- Mir365-2: acts upstream of or within, IEP PMID:20439489
- Mir367: acts upstream of or within, IEP PMID:20439489
- Mir369: acts upstream of or within, IEP PMID:20439489
- Mir370: acts upstream of or within, IEP PMID:20439489 | involved in, IEA
- Mir374b: acts upstream of or within, IEP PMID:20439489
- Mir376a: acts upstream of or within, IEP PMID:20439489
- Mir380: acts upstream of or within, IEP PMID:20439489
- Mir381: acts upstream of or within, IEP PMID:20439489
- Mir382: acts upstream of or within, IEP PMID:20439489
- Mir384: acts upstream of or within, IEP PMID:20439489
- Mir409: acts upstream of or within, IEP PMID:20439489
- Mir410: acts upstream of or within, IEP PMID:20439489
- Mir431: acts upstream of or within, IEP PMID:20439489 | involved in, IEA
- Mir433 (microRNA 433): acts upstream of or within, IEP PMID:20439489 | involved in, IEA
- Mir434: acts upstream of or within, IEP PMID:20439489
- Mir449a: acts upstream of or within, IEP PMID:20439489
- Mir449c: acts upstream of or within, IEP PMID:20439489
- Mir450-1: acts upstream of or within, IEP PMID:20439489
- Mir450-2: acts upstream of or within, IEP PMID:20439489
- Mir455: acts upstream of or within, IEP PMID:20439489 | involved in, IEA
- Mir467a-1: acts upstream of or within, IEP PMID:20439489
- Mir467b: acts upstream of or within, IEP PMID:20439489
- Mir470: acts upstream of or within, IEP PMID:20439489
- Mir485: acts upstream of or within, IEP PMID:20439489
- Mir489: acts upstream of or within, IEP PMID:20439489
- Mir493: acts upstream of or within, IEP PMID:20439489 | involved in, IEA
- Mir494: acts upstream of or within, IEP PMID:20439489
- Mir500: acts upstream of or within, IEP PMID:20439489
- Mir503: acts upstream of or within, IEP PMID:20439489
- Mir532: acts upstream of or within, IEP PMID:20439489
- Mir539: acts upstream of or within, IEP PMID:20439489
- Mir540: acts upstream of or within, IEP PMID:20439489
- Mir542: acts upstream of or within, IEP PMID:20439489
- Mir544: acts upstream of or within, IEP PMID:20439489
- Mir574: acts upstream of or within, IEP PMID:20439489
- Mir592 (microRNA 592): acts upstream of or within, IEP PMID:20439489
- Mir652: acts upstream of or within, IEP PMID:20439489
- Mir665: acts upstream of or within, IEP PMID:20439489
- Mir670: acts upstream of or within, IEP PMID:20439489
- Mir671: acts upstream of or within, IEP PMID:20439489
- Mir672: acts upstream of or within, IEP PMID:20439489
- Mir676: acts upstream of or within, IEP PMID:20439489
- Mir679 (microRNA 679): acts upstream of or within, IEP PMID:20439489
- Mir680-1: acts upstream of or within, IEP PMID:20439489
- Mir680-2: acts upstream of or within, IEP PMID:20439489
- Mir680-3: acts upstream of or within, IEP PMID:20439489
- Mir687: acts upstream of or within, IEP PMID:20439489
- Mir7-1: acts upstream of or within, IEP PMID:20439489
- Mir7-2: acts upstream of or within, IEP PMID:20439489
- Mir706: acts upstream of or within, IEP PMID:20439489
- Mir741: acts upstream of or within, IEP PMID:20439489
- Mir743b: acts upstream of or within, IEP PMID:20439489
- Mir744: acts upstream of or within, IEP PMID:20439489
- Mir764: acts upstream of or within, IEP PMID:20439489
- Mir7b: acts upstream of or within, IEP PMID:20439489
- Mir878: acts upstream of or within, IEP PMID:20439489 | involved in, IEA
- Mir881: acts upstream of or within, IEP PMID:20439489 | involved in, IEA
- Mir9-1: acts upstream of or within, IEP PMID:20439489
- Mir9-2: acts upstream of or within, IEP PMID:20439489
- Mir9-3: acts upstream of or within, IEP PMID:20439489
- Mir92-1: acts upstream of or within, IEP PMID:20439489
- Mir92-2: acts upstream of or within, IEP PMID:20439489
- Mir96: acts upstream of or within, IEP PMID:20439489
- Mir99a: acts upstream of or within, IEP PMID:20439489
- Mirlet7e: acts upstream of or within, IEP PMID:20439489
- Mirlet7i (microRNA let7i): acts upstream of or within, IEP PMID:20439489
- Mkrn1: acts upstream of or within, IEP PMID:20439489
- Mpc1: acts upstream of or within, IEP PMID:20439489
- Mras: acts upstream of or within, IEP PMID:20439489
- Mrpl15: acts upstream of or within, IEP PMID:20439489
- Msc: acts upstream of or within, IEP PMID:20439489
- Mtf2: acts upstream of or within, IEP PMID:20439489
- Myb: acts upstream of or within, IEP PMID:20439489
- Mybl2: acts upstream of or within, IEP PMID:20439489
- Mynn: acts upstream of or within, IEP PMID:20439489
- Nefh: acts upstream of or within, IEP PMID:20439489
- Nfyb: acts upstream of or within, IEP PMID:20439489
- Nme7: acts upstream of or within, IEP PMID:20439489
- Nol8: acts upstream of or within, IEP PMID:20439489
- Nr5a2: acts upstream of or within, IEP PMID:20439489
- Nrp2: acts upstream of or within, IEP PMID:20439489
- Nucleolin: acts upstream of or within, IEP PMID:20439489
- Nup35 (nucleoporin 35): acts upstream of or within, IEP PMID:20439489
- Otx2 (orthodenticle homeobox 2): acts upstream of or within, IEP PMID:20439489
- Padi2: acts upstream of or within, IEP PMID:20439489
- Parp16 (poly (ADP-ribose) polymerase family, member 16): acts upstream of or within, IEP PMID:20439489
- Pax6 (paired box 6): acts upstream of or within, IEP PMID:20439489
- Pcolce: acts upstream of or within, IEP PMID:20439489 | involved in, IEA
- Pcolce2: acts upstream of or within, IEP PMID:20439489 | involved in, IEA
- Pdcd10: acts upstream of or within, IEP PMID:20439489
- Pfkp: acts upstream of or within, IEP PMID:20439489
- Phc1: acts upstream of or within, IEP PMID:20439489
- Piga: acts upstream of or within, IEP PMID:20439489
- Pla2g10: acts upstream of or within, IEP PMID:20439489
- Pml: acts upstream of or within, IEP PMID:20439489
- Pmm1: acts upstream of or within, IEP PMID:20439489
- Polr1f (RNA polymerase I subunit F): acts upstream of or within, IEP PMID:20439489
- Pou5f1: acts upstream of or within, IEP PMID:20439489
- Prdm5: acts upstream of or within, IEP PMID:20439489
- Ptp4a3: acts upstream of or within, IEP PMID:20439489
- Rarg: acts upstream of or within, IEP PMID:20439489
- Rfx2 (regulatory factor X, 2 (influences HLA class II expression)): acts upstream of or within, IEP PMID:20439489
- Rif1: acts upstream of or within, IEP PMID:20439489
- Rnf125: acts upstream of or within, IEP PMID:20439489
- Rnf138: acts upstream of or within, IEP PMID:20439489
- Rnmt: acts upstream of or within, IEP PMID:20439489
- Rps16: acts upstream of or within, IEP PMID:20439489
- Sbno2: involved in, IDA PMID:25903009
- Sdad1: acts upstream of or within, IEP PMID:20439489
- Shmt1: acts upstream of or within, IEP PMID:20439489
- Sirt1 (sirtuin 1): acts upstream of or within, IEP PMID:20439489
- Slc25a5 (solute carrier family 25 (mitochondrial carrier, adenine nucleotide translocator), member 5): acts upstream of or within, IEP PMID:20439489
- Smad7: acts upstream of or within, IEP PMID:20439489
- Smarca5: acts upstream of or within, IEP PMID:20439489
- Snx10: acts upstream of or within, IEP PMID:20439489
- Socs3: acts upstream of or within, IEP PMID:20439489
- Sox1: acts upstream of or within, IDA PMID:20439489
- Sox17: acts upstream of or within, IDA PMID:20439489
- Spock2: acts upstream of or within, IEP PMID:20439489
- Spp1: acts upstream of or within, IEP PMID:20439489
- Spry2: acts upstream of or within, IEP PMID:20439489
- Spry4: acts upstream of or within, IEP PMID:20439489
- Srm: acts upstream of or within, IEP PMID:20439489
- Srsf3: acts upstream of or within, IEP PMID:20439489
- Srsf7: acts upstream of or within, IEP PMID:20439489
- Sstr1: acts upstream of or within, IEP PMID:20439489
- Stoml1: acts upstream of or within, IEP PMID:20439489
- Sycp3: acts upstream of or within, IEP PMID:20439489
- Syngr1: acts upstream of or within, IEP PMID:20439489
- Tex14: acts upstream of or within, IEP PMID:20439489
- Tfrc: acts upstream of or within, IEP PMID:20439489
- Tle4: acts upstream of or within, IEP PMID:20439489
- Tnfsf11: acts upstream of or within, IEP PMID:20439489
- Trim2: acts upstream of or within, IEP PMID:20439489
- Trim25: acts upstream of or within, IEP PMID:20439489
- Ubtf: acts upstream of or within, IEP PMID:20439489
- Ubxn2a (UBX domain protein 2A): acts upstream of or within, IEP PMID:20439489
- Vegfc: acts upstream of or within, IEP PMID:20439489
- Wdr35: acts upstream of or within, IEP PMID:20439489
- Xbp1: acts upstream of or within, IEP PMID:20439489
- Xrcc5: acts upstream of or within, IEP PMID:20439489
- Zfp42: acts upstream of or within, IEP PMID:20439489
